# adenosine kinase activity

Organism: Homo sapiens
Source: Gene Ontology annotations
Aspect: molecular function
Evidence codes: EXP inferred from experiment; IBA biological aspect of ancestor; IDA direct assay; IEA electronic annotation; TAS traceable author statement

Catalysis of the reaction: ATP + adenosine = ADP + AMP.

Genes annotated directly (1):
- ADK (adenosine kinase): enables, EXP PMID:21963049; IDA (has input N(6)-methyladenosine; has output N(6)-methyl-AMP(2-); part of toxic metabolite repair) PMID:40840445; IDA (has input N(6),N(6)-dimethyladenosine; has output CHEBI:235457; part of toxic metabolite repair) PMID:40840445; IDA (has input N(6)-(Delta(2)-isopentenyl)adenosine; has output N(6)-(dimethylallyl)adenosine 5'-phosphate(2-); part of toxic metabolite repair) PMID:40840445; 5 more

Identifier: GO:0004001
Synonyms: adenosine 5-phosphotransferase activity
Parent terms: is a nucleoside kinase activity
